M1 macrophage, Blood, Glioblastoma
Homo sapiens, CellMarker 2.0

Cell Ontology: CL:0000863
Papers: ARS2/MAGL signaling in glioblastoma stem cells promotes self-renewal and M2-like polarization of tumor-associated macrophages. Nature communications 2020 (PMID 32532977)
Tissue: Blood
Condition: Glioblastoma

Marker genes (1):
- CD68 (CD68 molecule): experiment (PMID 32532977)
